GO term: nicotinate-nucleotide diphosphorylase (carboxylating) activity
Species: Candidozyma auris
Database: Gene Ontology annotations
Description: Catalysis of the reaction: CO2 + diphosphate + nicotinate D-ribonucleotide = 5-phospho-alpha-D-ribose 1-diphosphate + 2 H+ + quinolinate.
Identifier: GO:0004514
Synonyms: nicotinate-nucleotide pyrophosphorylase (carboxylating) activity
Parent terms: is a pentosyltransferase activity
Aspect: molecular function
Evidence codes: IEA electronic annotation

Genes annotated directly (1):
- CJI97_001708: enables, IEA
